Organism: Homo sapiens
Source: Enrichr library GO Molecular Function 2026
Set type: genes annotated to a Gene Ontology molecular function
Resource: http://www.geneontology.org/

Genes (56):
- ACP3 (acid phosphatase 3)
- APEX1 (apurinic/apyrimidinic endodeoxyribonuclease 1)
- APEX2 (apurinic/apyrimidinic endodeoxyribonuclease 2)
- ATP1A2 (ATPase Na+/K+ transporting subunit alpha 2)
- DCPH1 (damage control phosphatase 1)
- DUSP10 (dual specificity phosphatase 10)
- DUSP11 (dual specificity phosphatase 11)
- DUSP12 (dual specificity phosphatase 12)
- DUSP13A (dual specificity phosphatase 13A)
- DUSP13B (dual specificity phosphatase 13B)
- DUSP15 (dual specificity phosphatase 15)
- DUSP16 (dual specificity phosphatase 16)
- DUSP18 (dual specificity phosphatase 18)
- DUSP23 (dual specificity phosphatase 23)
- DUSP28 (dual specificity phosphatase 28)
- DUSP3 (dual specificity phosphatase 3)
- DUSP4 (dual specificity phosphatase 4)
- DUSP5 (dual specificity phosphatase 5)
- DUSP8 (dual specificity phosphatase 8)
- ENPP1 (ectonucleotide pyrophosphatase/phosphodiesterase 1)
- ENPP6 (ectonucleotide pyrophosphatase/phosphodiesterase 6)
- ENPP7 (ectonucleotide pyrophosphatase/phosphodiesterase 7)
- EPHX2 (epoxide hydrolase 2)
- EPM2A (EPM2A glucan phosphatase, laforin)
- GDPD1 (glycerophosphodiester phosphodiesterase domain containing 1)
- GDPD3 (glycerophosphodiester phosphodiesterase domain containing 3)
- HDHD2 (haloacid dehalogenase like hydrolase domain containing 2)
- LHPP (phospholysine phosphohistidine inorganic pyrophosphate phosphatase)
- MPPED2 (metallophosphoesterase domain containing 2)
- NT5DC1 (5'-nucleotidase domain containing 1)
- NT5DC2 (5'-nucleotidase domain containing 2)
- NT5DC3 (5'-nucleotidase domain containing 3)
- PANK4 (pantothenate kinase 4 (inactive))
- PHOSPHO1 (phosphoethanolamine/phosphocholine phosphatase 1)
- PHOSPHO2 (phosphatase, orphan 2)
- PLCXD1 (phosphatidylinositol specific phospholipase C X domain containing 1)
- PLCXD2 (phosphatidylinositol specific phospholipase C X domain containing 2)
- PLCXD3 (phosphatidylinositol specific phospholipase C X domain containing 3)
- PPP1CA (protein phosphatase 1 catalytic subunit alpha)
- PPP1CB (protein phosphatase 1 catalytic subunit beta)
- PPP1CC (protein phosphatase 1 catalytic subunit gamma)
- PPP5C (protein phosphatase 5 catalytic subunit)
- PRUNE1 (prune exopolyphosphatase 1)
- PTPN22 (protein tyrosine phosphatase non-receptor type 22)
- PTPRJ (protein tyrosine phosphatase receptor type J)
- PTPRM (protein tyrosine phosphatase receptor type M)
- PTPRO (protein tyrosine phosphatase receptor type O)
- PUDP (pseudouridine 5'-phosphatase)
- PXYLP1 (2-phosphoxylose phosphatase 1)
- SACM1L (SAC1 like phosphatidylinositide phosphatase)
- SBF1 (SET binding factor 1)
- SMPD2 (sphingomyelin phosphodiesterase 2)
- SMPD3 (sphingomyelin phosphodiesterase 3)
- SMPDL3A (sphingomyelin phosphodiesterase acid like 3A)
- SMPDL3B (sphingomyelin phosphodiesterase acid like 3B)
- THNSL2 (threonine synthase like 2)

Set: Phosphoric Ester Hydrolase Activity (GO:0042578)
